Brain Concussion
Rattus norvegicus, Rat Genome Database disease ontology annotations

A nonspecific term used to describe transient alterations or loss of consciousness following closed head injuries. The duration of UNCONSCIOUSNESS generally lasts a few seconds, but may persist for several hours. Concussions may be classified as mild, intermediate, and severe. Prolonged periods of unconsciousness (often defined as greater than 6 hours in duration) may be referred to as post-traumatic coma (COMA, POST-HEAD INJURY). (From Rowland, Merritt's Textbook of Neurology, 9th ed, p418)

Identifier: DOID:9008967
Synonyms: Brain Concussions; Cerebral Concussion; Cerebral Concussions; Commotio Cerebri; Intermediate Concussion; Mild Concussion
Parent terms: is a traumatic brain injury; is a Closed Head Injuries
Evidence codes: IDA direct assay; IEP expression pattern; IMP mutant phenotype

Genes annotated directly (7):
- Ptgs1 (prostaglandin-endoperoxide synthase 1): treatment, IEP PMID:29792868
- Ptger2 (prostaglandin E receptor 2): treatment, IMP PMID:29792868
- Drd4 (dopamine receptor D4): IEP PMID:26448536
- Ptgs2 (prostaglandin-endoperoxide synthase 2): treatment, IEP PMID:29792868
- Il6 (interleukin 6): treatment, IDA PMID:27113205
- Drd2 (dopamine receptor D2): IEP PMID:26448536
- Drd3 (dopamine receptor D3): IEP PMID:26448536
